# Chronic Disease

Organism: Rattus norvegicus
Source: Rat Genome Database disease ontology annotations
Evidence codes: ISO sequence orthology

Diseases which have one or more of the following characteristics: they are permanent, leave residual disability, are caused by nonreversible pathological alteration, require special training of the patient for rehabilitation, or may be expected to require a long period of supervision, observation, or care. (Dictionary of Health Services Management, 2d ed)

Genes annotated directly (1):
- Abcb4 (ATP binding cassette subfamily B member 4): ISO from CTD PMID:29808285

Identifier: DOID:9000144
Synonyms: Chronically Ill; Chronic Diseases; Chronic Illness; Chronic Illnesses
Parent terms: is a Disease Attributes
